Set: lipofuscinosis
Organism: Homo sapiens
Source: Harmonizome dataset GeneRIF Biological Term Annotations
Set type: biological term
Association: gene-biological term associations from literature-supported statements describing functions of genes
Measurement: association by literature curation
accumulation of intracellular autofluorescent material, in the form of brownish fatty pigment, in lysosomes as a normal part of senescence or aging (Mammalian Phenotype Ontology, MP_0008842)

Genes (16):
- AGER (advanced glycosylation end-product specific receptor)
- CLN3 (CLN3 lysosomal/endosomal transmembrane protein, battenin)
- CLN5 (CLN5 lysosomal BMP synthase)
- CLN6 (CLN6 transmembrane ER protein)
- CLN8 (CLN8 transmembrane ER and ERGIC protein)
- CLN9 (ceroid-lipofuscinosis, neuronal 9)
- CTSF (cathepsin F)
- DNAJC5 (DnaJ heat shock protein family (Hsp40) member C5)
- GAD2 (glutamate decarboxylase 2)
- MAPK13 (mitogen-activated protein kinase 13)
- MFSD8 (major facilitator superfamily domain containing 8)
- PPT1 (palmitoyl-protein thioesterase 1)
- RPS6KB1 (ribosomal protein S6 kinase B1)
- SOD2 (superoxide dismutase 2)
- TPP1 (tripeptidyl peptidase 1)
- TRPM1 (transient receptor potential cation channel subfamily M member 1)
